HSF1 (heat shock transcription factor 1)
Homo sapiens, ChEA3 tissue library, osteoblast

Content: genes co-expressed with the factor in samples of this tissue

Co-expressed genes (300):
UBALD1, AUP1, PTOV1, ZNF414, SHISA5, NIT1, USP43, TFEB, ZNF358, SELENOO, COASY, PTDSS2, ZFYVE19, NPW, ISYNA1, MAP1LC3A, H1-10, ARAF, INTS11, ITGB4, DNM1, ZNF580, CXXC1, MED16, PML,
MAEA, GPN2, VPS28, HES7, KLF16, CCDC106, FIZ1, CITED4, CPTP, RGL2, BORCS8-MEF2B, RPL13, ZNF628, OXA1L, AC009133.22, MAP4K2, MAF1, TMEM238, INO80E, CTU1, SLC25A28, FOXP4, TLE5, TRAF7, TRIP10,
CDC34, SCAMP4, KPTN, PDE6B, SUGP1, UCKL1, UQCRFS1P1, ATP6V0C, ETNK2, RAB11B, PEX14, SIPA1, INO80B, ADAM8, RTL8A, ATG4B, NICN1, ZNF579, NFKB2, NAT14, DENND2A, ZNF444, SPSB3, C8orf82, NME3,
SF3A2, SLC35H1, TRMT2A, NDUFV1, PDLIM1, RING1, MARK4, TPRN, MEN1, ZNF787, RBCK1, IP6K2, INAFM1, TRIR, YBX3, PLTP, TRMT1, NECTIN2, PPP5C, DNAJC4, PIGQ, SLC25A1, PGLS, MDFI, RELB,
POLR3E, SHKBP1, TMEM222, TNIP1, SCAND3, NECAB3, MAP2K7, ING4, RPL8, UBE2J2, SYNGR2, ANXA3, JAGN1, POLRMT, CNPY3, COPS7B, NFKBIE, CIAO3, ERGIC3, CYP2S1, CD82, MPST, SHF, HDAC1, RPS3AP5,
PRKAB1, RPL28, FCMR, PPM1M, PCBP2, AAAS, ITM2C, POLL, STXBP2, WIPI2, ARAP3, RP11-599B13.6, NPRL2, CPNE1, PCGF2, GTPBP6, KCNAB3, FN3K, GPS1, AGPAT2, SPATC1L, FUZ, ADAT3, CNOT3, SLC39A3,
TLE2, EEF1G, NAA80, RPL7A, CERS4, SDR39U1, H1-0, FLOT1, MUTYH, TRAF4, UQCC1, XAB2, CSNK1D, IRF3, NHERF1, MAP3K11, C1orf35, EIF3F, PTMS, TCEA2, GATD1, TRABD, KLHDC3, KLC4, GPS2P1,
AAMP, BRAT1, ZNF219, TAF6L, RBM42, TJAP1, GGA1, OCEL1, ZSWIM4, TUFM, UBE2I, MRPL38, STX5, INPP5D, ZNF76, DRG2, MRPS2, FAH, EIF3FP3, NOB1, PPY, WDR59, TMCO6, RXRB, NOP53,
TMEM102, KIF5A, SGSM3, SUPT5H, IER5, SCAF1, MED25, UBE2L6, SMG5, UQCRC1, PRKD2, SHARPIN, EIF3G, JUP, DLG4, ABCC6P1, GRHL3, WBP1, UBOX5, TMUB2, SP110, CRTC2, ZNF768, FAAP20, GTPBP1,
JMJD7, DDX11L9, SLC2A4RG, DHPS, EPHA2, CAND2, TRAPPC1, IL22RA1, BAX, HCAR3, DMAC2, GNB5, PICK1, ZNF296, TSPAN9, UBTD1, CIZ1, EEFSEC, QARS, RPL3, DHRS1, MRPS34, SLC33A2, RFX1, SH3BP1,
RPAP1, SAP30BP, CUEDC2, IRF7, APBA3, THAP3, SPECC1L-ADORA2A, STARD3, RP11-137J7.3, ATP5F1D, ILRUN, DPH7, FAM53C, OTUB1, RPS3, STUB1, FMNL1, ABCC6P2, MAP2K2, EVA1B, FKBP8, MTA1, KCTD17, EPN1, DNAJA3,
PDLIM4, LRRC47, AEN, EBI3, MPG, PLEKHB1, WBP2, MTUS2, FZD2, ZNF581, U2AF2, SLC25A38, ANKK1, PSMF1, FBRSL1, HCK, SSU72, MTCH1, MRPL49, GIPC1, GALK1, UCP2, SHFL, ETV4, DEAF1
